arylamine N-acetyltransferase activity
Homo sapiens, Gene Ontology annotations

Catalysis of the reaction: acetyl-CoA + an arylamine = CoA + an N-acetylarylamine.

Identifier: GO:0004060
Parent terms: is a N-acetyltransferase activity
Aspect: molecular function
Evidence codes: EXP inferred from experiment; IBA biological aspect of ancestor; IEA electronic annotation; TAS traceable author statement

Genes annotated directly (3):
- AANAT (aralkylamine N-acetyltransferase): enables, IEA
- NAT1 (N-acetyltransferase 1): enables, TAS PMID:10908296; TAS PMID:1968463; TAS PMID:2340091; TAS PMID:9168895; 4 more
- NAT2 (N-acetyltransferase 2): enables, EXP PMID:12222688; TAS PMID:2340091; EXP PMID:7915226; TAS; 2 more
